Gene list: micu1
Organism: Homo sapiens
Source: Harmonizome dataset GeneRIF Biological Term Annotations
Set type: biological term
Association: gene-biological term associations from literature-supported statements describing functions of genes
Measurement: association by literature curation
mitochondrial calcium uptake 1. This gene encodes an essential regulator of mitochondrial Ca2+ uptake under basal conditions. The encoded protein interacts with the mitochondrial calcium uniporter, a mitochondrial inner membrane Ca2+ channel, and is essential in preventing mitochondrial Ca2+ overload, which can cause excessive production of reactive oxygen species and cell stress. Alternatively spliced transcript variants encoding different isoforms have been described. [provided by RefSeq, Mar 2013] (NCBI Entrez Gene Database, 10367)

Genes (5):
- MCU (mitochondrial calcium uniporter)
- MCUB (mitochondrial calcium uniporter dominant negative subunit beta)
- SMDT1 (single-pass membrane protein with aspartate rich tail 1)
- MICU2 (mitochondrial calcium uptake 2)
- MICU1 (mitochondrial calcium uptake 1)
